Lymphoma Large B-Cell Diffuse
Homo sapiens, miEAA, miRWalk Diseases mature

microRNAs (2):
- hsa-miR-155-5p
- hsa-miR-424-5p
